Nasopharyngeal carcinoma
Homo sapiens, Enrichr library DisGeNET

Set type: genes associated with a disease
Resource: https://www.disgenet.org

Genes (780):
ABCA1 ABCB1 ABCC1 ABCC2 ABCC3 ABCC5 ABCG2 ACKR3 ADAM17 ADAMTS9 AFAP1-AS1 AGER AGK AGO2 AHSA1 AIMP2 AKT1 AKT2 ALPI AMACR ANLN ANXA1 ANXA2 ANXA5 ANXA6
ANXA7 APC APEX1 APP AQP3 ARF6 ARHGAP24 ARHGEF7 ARID1A ARL2BP ASCC1 ASNS ASS1 ATF2 ATM ATP6V1E1 ATP7B AURKB B2M BACH1 BAP1 BAX BCAT1 BCL2 BCL2A1
BCL2L1 BCL2L12 BCL3 BCRP2 BIRC2 BIRC3 BIRC5 BLM BMI1 BMP2 BPIFA1 BPIFB1 BRCA1 BRCA2 BRD3 BRD7 BRMS1 BSG BSND BTRC BUB1B CA9 CACNA2D2 CACNA2D3 CAD
CADM1 CALCA CALR CAPNS1 CASP1 CASP12 CASP3 CASP8 CAV1 CCDC170 CCK CCL2 CCL5 CCN2 CCNA1 CCNB1 CCND1 CCNG1 CCNG2 CCR7 CD163 CD24 CD38 CD40 CD44
CD47 CD58 CD69 CD70 CD80 CD86 CDC25C CDC42 CDH1 CDH13 CDH4 CDK1 CDK10 CDK2 CDK2AP1 CDK4 CDKN1A CDKN1C CDKN2A CDKN2B CDKN2B-AS1 CDKN3 CEBPD CELF2 CENPF
CENPH CEP55 CFAP45 CFLAR CHEK1 CHEK2 CHFR CHL1 CHRNA3 CHRNA5 CHUK CIB2 CIP2A CKAP4 CLCN3 CLCN7 CLDN1 CLDN7 CLEC4C CLPTM1L CLU COL11A2 COL17A1 COL18A1 COL3A1
COMMD3-BMI1 COPS5 CR2 CREB1 CREBBP CRIP2 CRIPTO CRISP2 CRK CRP CRYAB CSAD CSF1R CSF2 CSTA CTSD CXCL10 CXCL12 CXCL16 CXCL8 CXCR2 CXCR3 CXCR4 CXCR6 CYB5R2
CYBB CYP2A6 CYP2B6 CYP2E1 DAAM2 DAB2 DAB2IP DAP DAPK1 DCTN6 DDR1 DDR2 DEK DHFR DICER1 DLC1 DLEC1 DNMT1 DROSHA DST DUSP6 DYNLL1 E2F1 ECRG4 EDN1
EDNRA EDNRB EFEMP1 EGF EGFR EGR1 EIF3A EIF3D EIF4E EIF4EBP1 EIF4G1 ELANE ELAVL1 EMP2 ENO1 EPHB2 ERBB2 ERBB3 ERCC1 ERCC2 ERVK-11 ERVK-19 ESR1 ETS1 ETV6
ETV7 EZH2 EZR F11R FAIM FAS FASLG FASN FATE1 FBLN2 FBLN5 FBXW7 FCER2 FEZF2 FGD4 FGF2 FGF3 FGFR1 FGFR3 FGR FHIT FJX1 FLNA FLOT2 FLT1
FN1 FOLR1 FOSL1 FOXA1 FOXC1 FOXC2 FOXD2-AS1 FOXM1 FOXO1 FOXO3 FOXQ1 FSCN1 FSD1 FSD1L GABBR1 GADD45G GALNT7 GDE1 GEM GJA1 GLB1 GNA12 GORASP1 GPRC5A GPX2
GRAP2 GSK3B GSTK1 GSTM1 GSTM2 GSTP1 GSTT1 H19 HBB HCP5 HDAC1 HDAC2 HES1 HGF HIF1A HLA-A HLA-B HLA-C HLA-DPB1 HLA-DRB1 HLA-DRB4 HLA-E HLA-F HMGA2 HMGB1
HNRNPK HOTAIR HOXA10 HOXC8 HPGDS HRAS HSF1 HSP90B2P HSPA1A HSPA1B HSPA2 HSPA4 HSPA4L HSPA5 HSPB1 HSPB2 HSPB3 HTC2 IAPP ICAM1 IFI27 IFN1@ IFNA1 IFNA13 IFNA17
IFNA2 IFNG IGF1 IGFBP3 IGFBP6 IL10 IL16 IL17D IL18 IL1A IL1B IL2 IL23R IL27 IL2RG IL6 ILK ING4 INPP4B INTS2 INTS6 IQGAP1 IRF8 ISG15 ITGA2
ITGA9 ITK JAK2 JUN KDM3A KDM4A KIF1A KIR3DL1 KIT KITLG KLF4 KLHDC4 KLRC4-KLRK1 KLRK1 KMT2C KRAS KRT1 KRT14 KRT19 KRT20 LASP1 LDLR LGALS9 LIMK1 LINC-ROR
LINC00312 LINC00460 LINC01193 LINC01194 LMNA LOC100506248 LOC107984055 LOC344967 LPAR5 LRIG1 LTA LTBP2 LTBP3 LTBR LTF LUC7L3 MACC1 MAD2L1 MAD2L2 MAFB MAGT1 MAK16 MALAT1 MAML2 MAP2K1
MAP2K4 MAP2K7 MAP3K8 MAPK1 MAPK14 MAPK3 MAPK8 MAPK9 MAPKAPK2 MAPT MARCKSL1 MDC1 MDM2 MECOM MED15 MEG3 MET MGMT MICA MICE MIF MIP MIPOL1 MIR100 MIR10B
MIR1204 MIR125A MIR130A MIR134 MIR141 MIR142 MIR143 MIR144 MIR145 MIR146A MIR148A MIR149 MIR155 MIR15A MIR17HG MIR183 MIR184 MIR185 MIR188 MIR18A MIR18B MIR200B MIR200C MIR203A MIR205
MIR21 MIR210 MIR212 MIR214 MIR216B MIR222 MIR223 MIR23A MIR24-1 MIR27A MIR29A MIR29B1 MIR29B2 MIR29C MIR31 MIR3188 MIR320A MIR324 MIR346 MIR34A MIR34B MIR34C MIR375 MIR378A MIR449A
MIR451A MIR494 MIR497 MIR504 MIR506 MIR544A MIR608 MIR663A MIR93 MIR940 MIR98 MIRLET7C MLH1 MLRL MMP1 MMP12 MMP13 MMP14 MMP19 MMP2 MMP3 MMP7 MMP9 MMRN1 MNT
MRE11 MS4A1 MSH3 MST1R MT-CO2 MTA1 MTDH MTG1 MTHFR MXI1 MYC MYCL MYOCD N4BP2 NBN NDRG1 NEDD4 NEDD9 NES NFKB1 NFKBIA NFKBIB NICN1 NIN NLRP2
NME1 NNMT NOLC1 NOS2 NOS3 NOTCH1 NOX1 NPC1 NPC2 NPCA1 NPM1 NR0B2 NR1H2 NR4A3 NRF1 NUCLEOLIN OGG1 OPCML OPN1LW OPN1MW OPN1MW2 OSCP1 OTUD4 P2RY2 PAG1
PARP1 PAWR PCAT7 PCBP4 PCDH10 PCNA PDCD4 PDK1 PDLIM7 PEBP1 PFDN1 PIGR PIK3CA PIK3CB PIK3CD PIK3CG PINX1 PKD2L1 PLAAT1 PLAAT3 PLAAT4 PLEKHG6 PLK1 PML PNO1
PNPLA2 POLDIP2 POSTN POU2F2 PPIA PPM1D PPP2R2B PRDM2 PRKN PROM1 PRSS55 PSCA PSMB9 PSMD8 PSMD9 PTBP1 PTEN PTGS2 PTK2 PTMA PTMAP4 PTOV1 PTPN12 PTPN6 PTPRG
RACK1 RAD50 RAD51 RAD51B RAET1E RARRES1 RASSF1 RASSF6 RBM45 RBMS3 RBP1 RBP7 RELA RIGI RIMS2 RNF19A ROBO3 RPA3 RPE65 RPS6KA5 RRAD RRM2 RSRC1 RTRAF RUMY1
S100A4 S1PR3 SAA1 SAI1 SATB1 SCGB3A1 SCYL1 SDC1 SEMA6A SERPINE1 SERPINF1 SESN2 SETD2 SFN SFRP1 SIAH1 SKAP1-AS2 SKP2 SLC12A9 SLC22A2 SLC22A3 SLC25A21 SLC5A5 SLCO1B3 SLCO6A1
SLIT2 SLPI SMAD3 SMIM10L2A SMIM10L2B SMPD1 SMUG1 SOAT1 SOCS6 SOD2 SOX1 SOX2 SOX5 SP1 SPARC SPP1 SPZ1 SRGN SRRM2 STAT1 STAT2 STAT3 STAT5A STAT5B STC1
STMN1 STYK1 SULT1E1 SYK SYNE1 SYT1 TACC3 TBC1D9 TBL1XR1 TBP TELO2 TERC TERT TFAM TFAP2A TFPI2 TGFB1 TGFBI TGFBR2 THBS1 THRA THY1 TIAM1 TICAM2 TIGAR
TIMELESS TIMM8A TIMP3 TLN1 TLR10 TLR2 TLR3 TLR4 TLR9 TMBIM4 TMBIM6 TMC1 TMED7 TMED7-TICAM2 TMEM8B TNF TNFAIP2 TNFRSF10A TNFRSF19 TNFRSF6B TNFSF10 TOP2A TP53 TP53BP1 TP63
TP73 TRAF1 TRAF2 TRAF3 TRBV20OR9-2 TRIP6 TRPM7 TSC1 TWIST1 TWSG1 TXN TYMP TYMS UBAP1 UBE2C UBE2E2 UBE2L6 UBE2N UBR5 UCHL1 ULK1 USE1 USP22 USP7 UVRAG
VCP VEGFA VHL VIM VWA5A WLS WNK1 WNT2B WNT5A WNT7A XAF1 XBP1 XBP1P1 XCL1 XIAP XIST XPA XPC XRCC1 XRCC3 YARS1 YBX1 ZBTB7A ZFP82 ZIC2
ZMPSTE24 ZMYND10 ZNF423 ZNRD2 ZNRF3
